ZBTB9 (zinc finger and BTB domain containing 9)
Homo sapiens, ChEA3 tissue library, prostate

Content: genes co-expressed with the factor in samples of this tissue

Co-expressed genes (300):
BYSL, FKBPL, TMEM203, CSTF2, AAR2, ALKBH1, CLP1, POLE3, MAD2L1BP, SMG8, MRM2, WDR46, DDX28, PRELID1, DOLK, EIF4H, KPNA2, SLC61A1, ABCF2, COX10, BAK1, SLC25A5, BZW2, PSMD2, WRAP53,
PDCD2L, PELO, CPSF3, GOT2, PSMC4, INTS9, PPIL1, DOLPP1, SNRPC, TMEM185B, PPIA, PRMT5, KARS1, RAE1, PIGU, TUBB, MRPL11, PSME3, ZNF416, FAF2, ARPC1A, VDAC2, USP39, RAB5IF, MTA2,
NKRF, JPT1, TWNK, TMEM250, SLC10A3, TOMM34, CCT5, HCCS, HPS6, DAXX, GLA, MRPL10, GTF2H4, EMC8, LSM2, WDR5, ZW10, ABT1, CHCHD2, TMX2, UBL4A, AIMP2, RRP36, RTN4IP1, ERAL1,
NOP2, YKT6, TIMM23, PET117, SLC35B2, EIF3B, ZC3HC1, POLR2H, PGAM1, BCL2L12, MDH2, ACTR5, NOP16, HASPIN, CDK4, PSMG3, DHX16, RAN, EIF4A3, PSMD3, ACTL6A, AFG2B, ATP5F1B, CDK5, POP7,
DNAAF5, CENPO, NSDHL, CCT7, CCT6A, KANSL2, INTS5, MIEF1, ASF1B, SDHAF1, YTHDF1, GLE1, TOMM6, SLC35A4, AHCY, PTDSS1, FEN1, MALSU1, PSMG1, PHF5A, DCTPP1, RPA1, POLD2, MCM2, FAM220A,
STOML2, KLHDC3, PHB1, MRPS18A, TUBB4B, EFTUD2, ALYREF, FANCE, CIAPIN1, PPA1, COX5A, CNOT9, AHSA1, MRPS12, CCNE1, IPO4, VDAC1, MRPS24, UBR7, ZSWIM3, TUBG1, MRPS18B, VPS18, MAPRE1, GEMIN5,
TBL2, MRPS2, NDUFS3, KIFC1, NHP2, VARS1, CDC20, NDUFA8, APEX2, POLR1B, CCM2, NT5C3B, STARD7, RPS5, EBP, RPUSD2, EMC7, MRPL49, CCT3, MCRS1, MARS2, PLK1, ALG3, RRS1, TBCC,
MTFR2, ELAVL1, TOMM22, STYXL1, SLC35A2, HMBS, NXT1, RCC1L, UQCC4, THAP11, TSFM, XRCC6, FASTKD4, H2AX, SSRP1, SNX12, COA4, MTHFD1, TUBA1C, MCM6, SAC3D1, C1QBP, YARS2, MRPL15, E2F3,
DDX56, TCF19, SLC39A3, ISOC1, ZNF408, YWHAG, EIF2S1, EMC6, FBXO45, ZDHHC16, NPM3, TRIM28, MAPKAP1, TSPAN17, MRPL37, UQCRFS1, YIF1A, DPP3, GNPDA1, ADISSP, TEDC2, TSLIG3A, MRPL44, SMIM13, EIF4A1,
CCT2, IPPK, NOL11, SF3B4, ELAC2, RNF26, MRPL18, DDX39A, SIGMAR1, PRPS1, ZNF212, KCTD5, TK1, ST6GALNAC4, UBL7, CDCA5, ATIC, RNASEH2A, C6orf136, BABAM1, SAE1, GRPEL1, SACK1D, TNPO3, CHTF8,
CDC45, GAR1, NOB1, SLC25A3, FBL, TALDO1, TCTN3, RRAGA, PTGES2, CHMP7, FANCG, HSP90AB1, AP2M1, NME2, NCBP2AS2, UTP4, COPS3, SURF4, MYBL2, ATP5MF-PTCD1, MED27, KNSTRN, TOR2A, NIPA2, TMEM177,
MCMBP, HMCES, RACGAP1, MRPL16, ADRM1, DDX41, ALAS1, MRPL17, TMEM147, HNRNPF, TACO1, MRPL4, POLR1C, MRPL58, SBDSP1, DCPS, KIF20A, PPP2CA, SNRPB, POLR2G, SRP68, TRMT10C, ENTR1, EIF3K, XPO7
